# R547

Organism: Homo sapiens
Source: DSigDB
Evidence: Therapeutic Target Database

Multitarget (4):
CDK4, CDK7, CDK1, CDK2

Inhibitor (4):
CDK4, CDK2, CDK1, CDK7

Drug s (4):
- CDK1 (cyclin dependent kinase 1)
- CDK2 (cyclin dependent kinase 2)
- CDK7 (cyclin dependent kinase 7)
- CDK4 (cyclin dependent kinase 4)
